Organism: Homo sapiens
Source: MSigDB 2026.2.Hs, GO biological process

Members (19):
- ADCY7 (adenylate cyclase 7)
- EGFR (epidermal growth factor receptor)
- FCRL3 (Fc receptor like 3)
- GRAMD4 (GRAM domain containing 4)
- HMGB1 (high mobility group box 1)
- LILRA4 (leukocyte immunoglobulin like receptor A4)
- LYN (LYN proto-oncogene, Src family tyrosine kinase)
- MSR1 (macrophage scavenger receptor 1)
- PLD3 (phospholipase D family member 3)
- PPT1 (palmitoyl-protein thioesterase 1)
- PTPRS (protein tyrosine phosphatase receptor type S)
- RAB7B (RAB7B, member RAS oncogene family)
- RSAD2 (radical S-adenosyl methionine domain containing 2)
- RTN4 (reticulon 4)
- SLC15A4 (solute carrier family 15 member 4)
- SYK (spleen associated tyrosine kinase)
- TASL (TLR adaptor interacting with endolysosomal SLC15A4)
- TLR9 (toll like receptor 9)
- ZDHHC3 (zDHHC palmitoyltransferase 3)

Set: GOBP_REGULATION_OF_TOLL_LIKE_RECEPTOR_9_SIGNALING_PATHWAY
regulation of toll-like receptor 9 signaling pathway
Exact source: GO:0034163
